# Autism

Organism: Homo sapiens
Source: Human Phenotype Ontology gene annotations

Autism is a neurodevelopmental disorder characterized by impaired social interaction and communication, and by restricted and repetitive behavior. Autism begins in childhood. It is marked by the presence of markedly abnormal or impaired development in social interaction and communication and a markedly restricted repertoire of activity and interest. Manifestations of the disorder vary greatly depending on the developmental level and chronological age of the individual (DSM-IV).

Genes with this phenotype in their diseases (299):
- CASZ1: 1p36 deletion syndrome (ORPHA:1606, frequent)
- ACTL6B: Non-specific early-onset epileptic encephalopathy (ORPHA:442835, occasional)
- KCNA2: Non-specific early-onset epileptic encephalopathy (ORPHA:442835, occasional)
- SMC1A: Cornelia de Lange syndrome (ORPHA:199, occasional)
- DHTKD1 (dehydrogenase E1 and transketolase domain containing 1): 2-aminoadipic 2-oxoadipic aciduria (ORPHA:79154, occasional)
- FZR1: Non-specific early-onset epileptic encephalopathy (ORPHA:442835, occasional)
- KCNB1: Non-specific early-onset epileptic encephalopathy (ORPHA:442835, occasional)
- GABBR2: Non-specific early-onset epileptic encephalopathy (ORPHA:442835, occasional)
- NHS: Nance-Horan syndrome (OMIM:302350, 10/12); Nance-Horan syndrome (ORPHA:627, occasional)
- VPS37D: Williams syndrome (ORPHA:904, frequent)
- HECTD4: neurodevelopmental disorder with seizures, spasticity, and complete or partial agenesis of the corpus callosum (OMIM:620250, 1/7)
- BBS12: Bardet-Biedl syndrome (ORPHA:110, frequent)
- SEMA3E: CHARGE syndrome (ORPHA:138, frequent)
- UFD1: 22q11.2 deletion syndrome (ORPHA:567, occasional)
- ADNP: ADNP-related multiple congenital anomalies - intellectual disability - autism spectrum disorder (OMIM:615873, 5/10)
- AQP4: Megalencephalic leukoencephalopathy with subcortical cysts (ORPHA:2478, occasional)
- SKI: 1p36 deletion syndrome (ORPHA:1606, frequent)
- UBR5: neurodevelopmental disorder with speech delay and behavioral abnormalities (OMIM:621372, 4/4)
- IFT27 (intraflagellar transport 27): Bardet-Biedl syndrome (ORPHA:110, frequent)
- ANKRD11: 16q24.3 microdeletion syndrome (ORPHA:261250, very frequent)
- CELF2: Non-specific early-onset epileptic encephalopathy (ORPHA:442835, occasional)
- GJA8: chromosome 1q21.1 deletion syndrome (OMIM:612474, 1/21)
- FTCD: Formiminoglutamic aciduria (ORPHA:51208, very rare)
- SPEN (spen family transcriptional repressor): 1p36 deletion syndrome (ORPHA:1606, frequent)
- MKKS: Bardet-Biedl syndrome (ORPHA:110, frequent)
- SOX3 (SRY-box transcription factor 3): Septo-optic dysplasia spectrum (ORPHA:3157, occasional)
- IKZF2: ICHAD syndrome (OMIM:621234, 1/1)
- SLC13A5: Non-specific early-onset epileptic encephalopathy (ORPHA:442835, occasional)
- NCF1: Williams syndrome (ORPHA:904, frequent)
- ADSL: adenylosuccinate lyase deficiency (OMIM:103050)
- SATB1: KOHLSCHUTTER-TONZ SYNDROME-LIKE (OMIM:619229, 5/25)
- DPAGT1: DPAGT1-CDG (ORPHA:86309, occasional)
- BBS2: Bardet-Biedl syndrome (ORPHA:110, frequent)
- OTX2: Septo-optic dysplasia spectrum (ORPHA:3157, occasional)
- CLTC: Non-specific early-onset epileptic encephalopathy (ORPHA:442835, occasional)
- SNHG14: Prader-Willi syndrome (OMIM:176270, 210/786)
- BUD23: Williams syndrome (ORPHA:904, frequent)
- CFAP418: Bardet-Biedl syndrome (ORPHA:110, frequent)
- HESX1: Septo-optic dysplasia spectrum (ORPHA:3157, occasional)
- HERC2: Prader-Willi syndrome (OMIM:176270, 210/786)
- NFIB: macrocephaly, acquired, with impaired intellectual development (OMIM:618286, 4/15)
- AMOTL1: craniofaciocardiohepatic syndrome (OMIM:621192, 2/2)
- FTSJ1: intellectual developmental disorder, X-linked 9 (OMIM:309549, 1/3)
- ARL6: Bardet-Biedl syndrome (ORPHA:110, frequent)
- SNRPN: Prader-Willi syndrome due to maternal uniparental disomy of chromosome 15 (ORPHA:98754, frequent); Prader-Willi syndrome due to paternal deletion of 15q11q13 type 2 (ORPHA:177904, frequent); Prader-Willi syndrome due to paternal deletion of 15q11q13 type 1 (ORPHA:177901, frequent); 1 more
- ZBTB20: Primrose syndrome (OMIM:259050, 4/14)
- TRAK1: Non-specific early-onset epileptic encephalopathy (ORPHA:442835, occasional)
- EXT2: Seizures-scoliosis-macrocephaly syndrome (ORPHA:466926, frequent)
- CEP19 (centrosomal protein 19): Bardet-Biedl syndrome (ORPHA:110, frequent)
- DNAJC30 (DnaJ heat shock protein family (Hsp40) member C30): Williams syndrome (ORPHA:904, frequent)
- GABRA2: Non-specific early-onset epileptic encephalopathy (ORPHA:442835, occasional)
- CACNA1A: Non-specific early-onset epileptic encephalopathy (ORPHA:442835, occasional)
- SDCCAG8: Bardet-Biedl syndrome (ORPHA:110, frequent)
- TMEM270: Williams syndrome (ORPHA:904, frequent)
- RNU5B-1: neurodevelopmental disorder with seizures and joint laxity (OMIM:621302, 2/2)
- GAMT (guanidinoacetate N-methyltransferase): Guanidinoacetate methyltransferase deficiency (ORPHA:382, occasional)
- MKRN3-AS1 (MKRN3 antisense RNA 1): Prader-Willi syndrome (OMIM:176270, 210/786)
- TBCK: TBCK-related encephalopathy-severe hypotonia-craniofacial dysmorphism syndrome (ORPHA:488632, very rare)
- TCF12: TCF12-related craniosynostosis (OMIM:615314, 2/72)
- NPHP1 (nephrocystin 1): Bardet-Biedl syndrome (ORPHA:110, frequent)
- GTF2IRD1: Williams syndrome (ORPHA:904, frequent)
- EEF1A2: Non-specific early-onset epileptic encephalopathy (ORPHA:442835, occasional)
- UGGT1: Congenital disorder of glycosylation, type IICC (OMIM:621381, 1/1)
- GNB1: intellectual developmental disorder, autosomal dominant 42 (OMIM:616973, 2/13)
- SUPT16H: 14q11.2 microduplication syndrome (ORPHA:261229, occasional)
- SLC35C1: leukocyte adhesion deficiency type II (OMIM:266265, 1/2)
- TBL2: Williams syndrome (ORPHA:904, frequent)
- NIPBL: Cornelia de Lange syndrome (ORPHA:199, occasional)
- BBS9: Bardet-Biedl syndrome (ORPHA:110, frequent)
- PRKCZ: 1p36 deletion syndrome (ORPHA:1606, frequent)
- BBS5: Bardet-Biedl syndrome (ORPHA:110, frequent)
- HEPACAM: Megalencephalic leukoencephalopathy with subcortical cysts (ORPHA:2478, occasional)
- MAU2: Cornelia de Lange syndrome (ORPHA:199, occasional)
- CACNA1C: Timothy syndrome (OMIM:601005, 10/17)
- KICS2: autosomal recessive intellectual developmental disorder 83 (OMIM:621100, 1/5)
- RAI1: 17p11.2 microduplication syndrome (ORPHA:1713, very frequent); Potocki-Lupski syndrome (OMIM:610883)
- PIGL: CHIME syndrome (ORPHA:3474, occasional)
- FMR1: Fragile X syndrome (ORPHA:908, occasional); fragile X syndrome (OMIM:300624)
- FBXO28: Non-specific early-onset epileptic encephalopathy (ORPHA:442835, occasional)
- SCN2A (sodium voltage-gated channel alpha subunit 2): developmental and epileptic encephalopathy, 11 (OMIM:613721, 1/1)
- ALG13: ALG13-CDG (ORPHA:324422, occasional)
- CHD7: CHARGE syndrome (ORPHA:138, frequent)
- DICER1: global developmental delay - lung cysts - overgrowth - Wilms tumor syndrome (OMIM:618272, 1/2)
- PWRN1: Prader-Willi syndrome (OMIM:176270, 210/786)
- KRAS: cardiofaciocutaneous syndrome 1 (OMIM:115150, 1/2)
- MOCS3: Molybdenum cofactor deficiency, type B2 (OMIM:621373, 1/1)
- RAD21: Cornelia de Lange syndrome (ORPHA:199, occasional)
- MAOA: Brunner syndrome (OMIM:300615)
- DEPDC5: Non-specific early-onset epileptic encephalopathy (ORPHA:442835, occasional)
- BBS1: Bardet-Biedl syndrome (ORPHA:110, frequent)
- STS: Syndromic recessive X-linked ichthyosis (ORPHA:281090, occasional); Recessive X-linked ichthyosis (ORPHA:461, occasional)
- KMT2A: Wiedemann-Steiner syndrome (OMIM:605130, 2/11)
- BBS4: Bardet-Biedl syndrome (ORPHA:110, frequent)
- MAP2K2: cardiofaciocutaneous syndrome 1 (OMIM:115150, 1/2)
- WSB2: Luo-Agrawal neurodevelopmental syndrome (OMIM:621552, 2/4)
- BBIP1: Bardet-Biedl syndrome (ORPHA:110, frequent)
- FLG: Recessive X-linked ichthyosis (ORPHA:461, occasional)
- PPP3CA: Non-specific early-onset epileptic encephalopathy (ORPHA:442835, occasional)
- MED13L: Developmental delay-facial dysmorphism syndrome due to MED13L deficiency (ORPHA:369891, occasional); cardiac anomalies - developmental delay - facial dysmorphism syndrome (OMIM:616789)
- SCLT1 (sodium channel and clathrin linker 1): Bardet-Biedl syndrome (ORPHA:110, frequent)
- PTEN: macrocephaly-autism syndrome (OMIM:605309, 3/3); Cowden syndrome (ORPHA:201, occasional)
- HIRA: 22q11.2 deletion syndrome (ORPHA:567, occasional)
- EHMT1 (euchromatic histone lysine methyltransferase 1): Kleefstra syndrome 1 (OMIM:610253, 55/104); Kleefstra syndrome due to 9q34 microdeletion (ORPHA:96147, frequent)
- DEAF1: intellectual disability, autosomal dominant 24 (OMIM:615828, 3/4); Intellectual disability-epilepsy-extrapyramidal syndrome (ORPHA:468620, frequent)
- RPL17: Diamond-Blackfan anemia 22 (OMIM:621262, 1/1)
- WDPCP: Bardet-Biedl syndrome (ORPHA:110, frequent)
- YWHAZ: Popov-Chang syndrome (OMIM:618428, 1/1)
- ITPR3: immunodeficiency 133 (OMIM:621254, 1/1)
- NSUN2 (NOP2/Sun RNA methyltransferase 2): intellectual developmental disorder, autosomal recessive 5 (OMIM:611091, 1/1)
- UNC13A: neurodevelopmental disorder with speech delay, movement abnormalities, and seizures (OMIM:621456, 2/2)
- NPAP1: Prader-Willi syndrome (OMIM:176270, 210/786)
- H4C5: Tessadori-Van Haaften neurodevelopmental syndrome 3 (OMIM:619950, 3/17)
- DPYD: dihydropyrimidine dehydrogenase deficiency (OMIM:274270, 4/22)
- ATP1A3: Non-specific early-onset epileptic encephalopathy (ORPHA:442835, occasional)
- XPO1 (exportin 1): 2p15p16.1 microdeletion syndrome (ORPHA:261349, frequent)
- MAP2K1: cardiofaciocutaneous syndrome 1 (OMIM:115150, 1/2)
- PTCHD1: autism, susceptibility to, X-linked 4 (OMIM:300830, obligate)
- BBS7: Bardet-Biedl syndrome (ORPHA:110, frequent)
- AP3B2: Non-specific early-onset epileptic encephalopathy (ORPHA:442835, occasional)
- CCT3: neurodevelopmental disorder with speech or visual impairment and brain hypomyelination (OMIM:621034, 1/1)
- CDK13: congenital heart defects, dysmorphic facial features, and intellectual developmental disorder (OMIM:617360, 1/7)
- MDGA2: Non-specific early-onset epileptic encephalopathy (ORPHA:442835, occasional)
- IFT172: Bardet-Biedl syndrome (ORPHA:110, frequent)
- TSC2: Tuberous sclerosis complex (ORPHA:805, frequent); tuberous sclerosis 2 (OMIM:613254, 32/75)
- MEIS2: Cleft palate-congenital heart defect-intellectual disability syndrome due to 15q14 microdeletion (ORPHA:261190, occasional)
- HIVEP2: intellectual developmental disorder, autosomal dominant 43 (OMIM:616977, 1/6)
- DOCK7: developmental and epileptic encephalopathy, 23 (OMIM:615859, 1/3)
- GABRA5: Non-specific early-onset epileptic encephalopathy (ORPHA:442835, occasional); developmental and epileptic encephalopathy, 79 (OMIM:618559, 1/1)
- CYFIP2: Non-specific early-onset epileptic encephalopathy (ORPHA:442835, occasional)
- NR2F1: Bosch-Boonstra-Schaaf optic atrophy syndrome (OMIM:615722, 1/6)
- SLC1A2: Non-specific early-onset epileptic encephalopathy (ORPHA:442835, occasional)
- GTF2IRD2 (GTF2I repeat domain containing 2): Williams syndrome (ORPHA:904, frequent)
- CYP27A1: Cerebrotendinous xanthomatosis (ORPHA:909, occasional)
- RFC2: Williams syndrome (ORPHA:904, frequent)
- EIF4A2 (eukaryotic translation initiation factor 4A2): neurodevelopmental disorder with hypotonia and speech delay, with or without seizures (OMIM:620455, 3/3)
- GP1BB: 22q11.2 deletion syndrome (ORPHA:567, occasional)
- GABRB2: Non-specific early-onset epileptic encephalopathy (ORPHA:442835, occasional)
- OCA2: Prader-Willi syndrome due to maternal uniparental disomy of chromosome 15 (ORPHA:98754, frequent); Prader-Willi syndrome due to paternal deletion of 15q11q13 type 2 (ORPHA:177904, frequent); Prader-Willi syndrome due to paternal deletion of 15q11q13 type 1 (ORPHA:177901, frequent)
- TMEM216: retinitis pigmentosa 98 (OMIM:620996, 1/61)
- TBX1: 22q11.2 duplication syndrome (ORPHA:1727, occasional); 22q11.2 deletion syndrome (ORPHA:567, occasional)
- MLC1: Megalencephalic leukoencephalopathy with subcortical cysts (ORPHA:2478, occasional)
- SHANK3: Phelan-McDermid syndrome (OMIM:606232, frequent)
- BAZ1B: Williams syndrome (ORPHA:904, frequent)
- LRRC7: autosomal dominant intellectual developmental disorder 77 (OMIM:621415, 5/6)
- TUBG1: 15q11.2 microdeletion syndrome (ORPHA:261183, occasional)
- ALG14: (OMIM:619031, 2/2)
- REV3L (REV3 like, DNA directed polymerase zeta catalytic subunit): Moebius syndrome (ORPHA:570, occasional)
- FLCN: Potocki-Lupski syndrome (OMIM:610883)
- SOX17: primary pulmonary hypertension 7 (OMIM:621248, 2/2)
- TAOK1: developmental delay with or without intellectual impairment or behavioral abnormalities (OMIM:619575, 2/8)
- CNKSR2: Non-specific early-onset epileptic encephalopathy (ORPHA:442835, occasional)
- DHCR7: Smith-Lemli-Opitz syndrome (ORPHA:818, frequent); Smith-Lemli-Opitz syndrome (OMIM:270400)
- NAA20: intellectual developmental disorder, autosomal recessive 73 (OMIM:619717, 1/5)
- IQSEC2: Microduplication Xp11.22p11.23 syndrome (ORPHA:217377, occasional)
- NONO: intellectual developmental disorder, X-linked, syndromic 34 (OMIM:300967, 1/1); Macrocephaly-intellectual disability-left ventricular non compaction syndrome (ORPHA:466791, occasional)
- YWHAG: Non-specific early-onset epileptic encephalopathy (ORPHA:442835, occasional)
- PLXND1: Moebius syndrome (ORPHA:570, occasional)
- MKS1: Bardet-Biedl syndrome (ORPHA:110, frequent)
- NAGA: Alpha-N-acetylgalactosaminidase deficiency type 3 (ORPHA:79281, very frequent); Alpha-N-acetylgalactosaminidase deficiency type 1 (ORPHA:79279, frequent)
- DALRD3: Non-specific early-onset epileptic encephalopathy (ORPHA:442835, occasional)
- SLC9A6: Christianson syndrome (ORPHA:85278, frequent)
- TBR1: intellectual developmental disorder with autism and speech delay (OMIM:606053)
- HDAC4: 2q37 microdeletion syndrome (ORPHA:1001, occasional)
- PDE4D: acrodysostosis 2 with or without hormone resistance (OMIM:614613)
- EP300: Rubinstein-Taybi syndrome due to CREBBP mutations (OMIM:180849)
- SNORD115-1: Prader-Willi syndrome (OMIM:176270, 210/786)
- GRIA3: syndromic X-linked intellectual disability 94 (OMIM:300699, 2/8)
- RERE: 1p36 deletion syndrome (ORPHA:1606, frequent)
- NLGN3: autism, susceptibility to, X-linked 1 (OMIM:300425, 1/2); autism (OMIM:209850)
- EIF4H: Williams syndrome (ORPHA:904, frequent)
- ARVCF (ARVCF delta catenin family member): 22q11.2 deletion syndrome (ORPHA:567, occasional)
- CREBBP: Rubinstein-Taybi syndrome due to CREBBP mutations (OMIM:180849)
- ZFX: intellectual developmental disorder, X-linked, syndromic 37 (OMIM:301118, 9/18)
- TTC8: Bardet-Biedl syndrome (ORPHA:110, frequent)
- AHDC1: AHDC1-related intellectual disability-obstructive sleep apnea-mild dysmorphism syndrome (ORPHA:412069, occasional); AHDC1-related intellectual disability - obstructive sleep apnea - mild dysmorphism syndrome (OMIM:615829, 11/28)
- NDP: Norrie disease (ORPHA:649, occasional)
- TSC1: tuberous sclerosis 1 (OMIM:191100, 3/22); Tuberous sclerosis complex (ORPHA:805, frequent)
- ARNT2: Septo-optic dysplasia spectrum (ORPHA:3157, occasional)
- NSUN6: intellectual developmental disorder, autosomal recessive 82 (OMIM:620779, 1/2)
- CDK19: Non-specific early-onset epileptic encephalopathy (ORPHA:442835, occasional)
- SCN8A: Non-specific early-onset epileptic encephalopathy (ORPHA:442835, occasional)
- NLGN4X: autism (OMIM:209850)
- GJA5: chromosome 1q21.1 deletion syndrome (OMIM:612474, 1/21)
- LIMK1: Williams syndrome (ORPHA:904, frequent)
- RPL10 (ribosomal protein L10): X-linked intellectual disability-cerebellar hypoplasia-spondylo-epiphyseal dysplasia syndrome (ORPHA:459070, frequent)
- NIPA2: 15q11.2 microdeletion syndrome (ORPHA:261183, occasional)
- SNORD116-1: Prader-Willi syndrome (OMIM:176270, 210/786)
- BRD4: Cornelia de Lange syndrome (ORPHA:199, occasional)
- MAGEL2: Prader-Willi syndrome due to maternal uniparental disomy of chromosome 15 (ORPHA:98754, frequent); Prader-Willi syndrome (OMIM:176270, 210/786); Prader-Willi syndrome due to paternal deletion of 15q11q13 type 2 (ORPHA:177904, frequent); 1 more
- UBE4B: 1p36 deletion syndrome (ORPHA:1606, frequent)
- GLRA2: intellectual developmental disorder, X-linked, syndromic, Pilorge type (OMIM:301076, 2/2)
- ATP6V1A: Non-specific early-onset epileptic encephalopathy (ORPHA:442835, occasional)
- DHDDS: Non-specific early-onset epileptic encephalopathy (ORPHA:442835, occasional)
- HCN1: Non-specific early-onset epileptic encephalopathy (ORPHA:442835, occasional)
- CHD8: 14q11.2 microduplication syndrome (ORPHA:261229, occasional); intellectual developmental disorder with autism and macrocephaly (OMIM:615032, 33/43)
- JMJD1C: 22q11.2 deletion syndrome (ORPHA:567, occasional)
- PROKR2: Septo-optic dysplasia spectrum (ORPHA:3157, occasional)
- SPTBN1 (spectrin beta, non-erythrocytic 1): developmental delay, impaired speech, and behavioral abnormalities (OMIM:619475, 4/29)
- UFSP2: Non-specific early-onset epileptic encephalopathy (ORPHA:442835, occasional)
- PRDM16: 1p36 deletion syndrome (ORPHA:1606, frequent)
- SCN3A: Non-specific early-onset epileptic encephalopathy (ORPHA:442835, occasional)
- RREB1 (ras responsive element binding protein 1): 22q11.2 deletion syndrome (ORPHA:567, occasional)
- TMLHE: epsilon-trimethyllysine hydroxylase deficiency (OMIM:300872, 2/2)
- HSPG2: 1p36 deletion syndrome (ORPHA:1606, frequent)
- COMT: 22q11.2 deletion syndrome (ORPHA:567, occasional)
- RNU2-2: developmental and epileptic encephalopathy 119 (OMIM:621304, 1/1)
- NECAP1: Non-specific early-onset epileptic encephalopathy (ORPHA:442835, occasional)
- NDN: Prader-Willi syndrome due to maternal uniparental disomy of chromosome 15 (ORPHA:98754, frequent); Prader-Willi syndrome due to paternal deletion of 15q11q13 type 2 (ORPHA:177904, frequent); Prader-Willi syndrome due to paternal deletion of 15q11q13 type 1 (ORPHA:177901, frequent)
- SCN1A: Non-specific early-onset epileptic encephalopathy (ORPHA:442835, occasional)
- PWAR1: Prader-Willi syndrome (OMIM:176270, 210/786)
- IL1RAPL1 (interleukin 1 receptor accessory protein like 1): intellectual developmental disorder, X-linked 21 (OMIM:300143)
- CLIP2: Williams syndrome (ORPHA:904, frequent)
- FGF12 (fibroblast growth factor 12): Non-specific early-onset epileptic encephalopathy (ORPHA:442835, occasional)
- SYNGAP1: Non-specific early-onset epileptic encephalopathy (ORPHA:442835, occasional)
- CACNA1B (calcium voltage-gated channel subunit alpha1 B): Non-specific early-onset epileptic encephalopathy (ORPHA:442835, occasional)
- RNU6ATAC: Mendez-Johnson immunoneurologic syndrome (OMIM:621585, 1/1)
- HDAC8: Cornelia de Lange syndrome (ORPHA:199, occasional)
- ACADSB: 2-methylbutyryl-CoA dehydrogenase deficiency (ORPHA:79157, very rare)
- SOX2: Septo-optic dysplasia spectrum (ORPHA:3157, occasional)
- REL: 2p15p16.1 microdeletion syndrome (ORPHA:261349, frequent)
- DPYS: Dihydropyrimidinuria (ORPHA:38874, occasional); dihydropyrimidinuria (OMIM:222748, 3/20)
- TBCB: neurodevelopmental disorder with behavioral abnormalities and childhood-onset spastic paraplegia (OMIM:621382, 6/8)
- KCNC2: Non-specific early-onset epileptic encephalopathy (ORPHA:442835, occasional)
- KCNAB2: 1p36 deletion syndrome (ORPHA:1606, frequent)
- FGFR1: Septo-optic dysplasia spectrum (ORPHA:3157, occasional)
- YY1: Gabriele-de Vries syndrome (ORPHA:506358, occasional)
- PACS2: Non-specific early-onset epileptic encephalopathy (ORPHA:442835, occasional)
- PARS2 (prolyl-tRNA synthetase 2, mitochondrial): Non-specific early-onset epileptic encephalopathy (ORPHA:442835, occasional)
- DYRK1A: DYRK1A-related intellectual disability syndrome (OMIM:614104, 4/10)
- SYNJ1: Non-specific early-onset epileptic encephalopathy (ORPHA:442835, occasional)
- KDM6B: neurodevelopmental disorder with coarse facies and mild distal skeletal abnormalities (OMIM:618505, 2/2)
- PAK2: Knobloch syndrome 2 (OMIM:618458, 1/2)
- LZTFL1: Bardet-Biedl syndrome (ORPHA:110, frequent)
- ATRX: X-linked alpha-thalassemia-intellectual disability syndrome (ORPHA:847, frequent)
- GUK1: mitochondrial DNA depletion syndrome-21 (OMIM:621071, 1/1)
- CNTNAP2: CNTNAP2-related developmental and epileptic encephalopathy (ORPHA:163681, occasional)
- CHD1: Pilarowski-Bjornsson syndrome (OMIM:617682, 3/5)
- ASCC3: intellectual developmental disorder, autosomal recessive 81 (OMIM:620700, 2/5)
- PIGA: multiple congenital anomalies-hypotonia-seizures syndrome 2 (OMIM:300868, 2/2)
- BCL11A (BCL11 transcription factor A): 2p15p16.1 microdeletion syndrome (ORPHA:261349, frequent)
- NUS1: Non-specific early-onset epileptic encephalopathy (ORPHA:442835, occasional)
- TAF4: intellectual developmental disorder, autosomal dominant 73 (OMIM:620450, 1/3)
- LHX1: 17q12 microdeletion syndrome (ORPHA:261265, occasional)
- METTL27: Williams syndrome (ORPHA:904, frequent)
- BCKDK: branched-chain keto acid dehydrogenase kinase deficiency (OMIM:614923, 11/19)
- NIPA1 (NIPA magnesium transporter 1): 15q11.2 microdeletion syndrome (ORPHA:261183, occasional)
- ERI1: Hoxha-Aliu syndrome (OMIM:620662, 1/5)
- SATB2: 2q32q33 deletion syndrome (ORPHA:251019, occasional)
- LUZP1: 1p36 deletion syndrome (ORPHA:1606, frequent)
- GTF2I: Williams syndrome (ORPHA:904, frequent)
- MMP23B: 1p36 deletion syndrome (ORPHA:1606, frequent)
- CHRNA7: 15q13.3 microdeletion syndrome (ORPHA:199318, occasional)
- TRIM32: Bardet-Biedl syndrome (ORPHA:110, frequent)
- SLC38A3: Non-specific early-onset epileptic encephalopathy (ORPHA:442835, occasional)
- IFT74: Bardet-Biedl syndrome (ORPHA:110, frequent)
- IFNG: Tuberous sclerosis complex (ORPHA:805, frequent); tuberous sclerosis 2 (OMIM:613254, 32/75)
- BBS10: Bardet-Biedl syndrome (ORPHA:110, frequent)
- MSL2 (MSL complex subunit 2): Karayol-Borroto-Haghshenas neurodevelopmental syndrome (OMIM:620985, 4/4)
- SMAD4: Myhre syndrome (OMIM:139210, 2/8)
- STX1A: Williams syndrome (ORPHA:904, frequent)
- SZT2: Non-specific early-onset epileptic encephalopathy (ORPHA:442835, occasional)
- FKBP6: Williams syndrome (ORPHA:904, frequent)
- ALDH5A1: succinic semialdehyde dehydrogenase deficiency (OMIM:271980)
- NTRK2: Non-specific early-onset epileptic encephalopathy (ORPHA:442835, occasional)
- AARS1: Non-specific early-onset epileptic encephalopathy (ORPHA:442835, occasional)
- UBE3A (ubiquitin protein ligase E3A): 15q11q13 microduplication syndrome (ORPHA:238446, frequent)
- ATP1A2: Non-specific early-onset epileptic encephalopathy (ORPHA:442835, occasional)
- SEC24C: 22q11.2 deletion syndrome (ORPHA:567, occasional)
- KCNH5: Non-specific early-onset epileptic encephalopathy (ORPHA:442835, occasional)
- CACNA2D1: Non-specific early-onset epileptic encephalopathy (ORPHA:442835, occasional)
- UPB1: Beta-ureidopropionase deficiency (ORPHA:65287, occasional)
- BRAF: cardiofaciocutaneous syndrome 1 (OMIM:115150, 1/2)
- PDPN: 1p36 deletion syndrome (ORPHA:1606, frequent)
- ELN: Williams syndrome (ORPHA:904, frequent)
- KDM5C: KDM5C-related syndromic X-linked intellectual disability (ORPHA:85279, occasional)
- SMC3: Cornelia de Lange syndrome (ORPHA:199, occasional)
- SH2B1: Proximal 16p11.2 microdeletion syndrome (ORPHA:261197, occasional)
- GRIN2D: Non-specific early-onset epileptic encephalopathy (ORPHA:442835, occasional)
- SCAPER: Bardet-Biedl syndrome (ORPHA:110, frequent)
- MAN1B1 (mannosidase alpha class 1B member 1): MAN1B1-CDG (ORPHA:397941, occasional)
- DOT1L: Nil-Deshwar neurodevelopmental syndrome (OMIM:621265, 1/4)
- GATM: AGAT deficiency (OMIM:612718)
- DNM1: Non-specific early-onset epileptic encephalopathy (ORPHA:442835, occasional)
- MECP2: autistic disorder (OMIM:300496)
- FRYL: Pan-Chung-Bellen syndrome (OMIM:621049, 5/11)
- SIN3A: chromosome 15q24 deletion syndrome (OMIM:613406, 7/12)
- MKRN3: Prader-Willi syndrome (OMIM:176270, 210/786)
- ARCN1: short stature, rhizomelic, with microcephaly, micrognathia, and developmental delay (OMIM:617164, 1/4)
- ASXL3: Bainbridge-Ropers syndrome (OMIM:615485, 1/1)
- GABRD: 1p36 deletion syndrome (ORPHA:1606, frequent)
- ALAD: Porphyria due to ALA dehydratase deficiency (ORPHA:100924, occasional)
- GPRC5B: Megalencephalic leukoencephalopathy with subcortical cysts (ORPHA:2478, occasional)
- CEP290: Bardet-Biedl syndrome (ORPHA:110, frequent)
- ABCB7: X-linked sideroblastic anemia with ataxia (OMIM:301310, 1/1); X-linked sideroblastic anemia and spinocerebellar ataxia (ORPHA:2802, occasional)
- FOXG1: Non-specific early-onset epileptic encephalopathy (ORPHA:442835, occasional)
- MED12: blepharophimosis - intellectual disability syndrome, MKB type (OMIM:300895, 1/5); intellectual developmental disorder, X-linked, syndromic, Lujan-Fryns type (OMIM:309520)
- GABRG2: Non-specific early-onset epileptic encephalopathy (ORPHA:442835, occasional)
- UBA5: Non-specific early-onset epileptic encephalopathy (ORPHA:442835, occasional)
- HNF1B: 17q12 microdeletion syndrome (ORPHA:261265, occasional)

Genes in whose patients this phenotype was looked for and not seen (4):
- WFS1 (wolframin ER transmembrane glycoprotein): Wolfram-like syndrome (OMIM:614296, 0/3)
- SETD2 (SET domain containing 2, histone lysine methyltransferase): Rabin-Pappas syndrome (OMIM:620155, 0/12)
- PPFIA3 (PPFI scaffold protein A3): PPFIA3-related neurodevelopmental disorder (OMIM:621122, 0/2)
- LGI1 (leucine rich glioma inactivated 1): developmental and epileptic encephalopathy 121 (OMIM:621475, 0/6)

Identifier: HP:0000717
Parent terms: is a Autistic behavior
